Pneumoconiosis
Homo sapiens, DisGeNET, all sources

UMLS: C0032273
Class: Disease or Syndrome

Score 0.3 or more (14):
- H3-4 (H3.4 histone, cluster member)
- TICAM1 (TIR domain containing adaptor molecule 1)
- ACAN (aggrecan)
- ATR (ATR checkpoint kinase)
- CA1 (carbonic anhydrase 1)
- CA3 (carbonic anhydrase 3)
- IL4 (interleukin 4)
- MDM4 (MDM4 regulator of p53)
- OVGP1 (oviductal glycoprotein 1)
- PTPRZ1 (protein tyrosine phosphatase receptor type Z1)
- IL27RA (interleukin 27 receptor subunit alpha)
- CDH23 (cadherin related 23)
- TMPRSS3 (transmembrane serine protease 3)
- HS3ST6 (heparan sulfate-glucosamine 3-sulfotransferase 6)

Score below 0.1, mostly text-mined (19):
- TNF (tumor necrosis factor)
- IL6 (interleukin 6)
- CCR5 (C-C motif chemokine receptor 5)
- CPM (carboxypeptidase M)
- CX3CR1 (C-X3-C motif chemokine receptor 1)
- ERBB2 (erb-b2 receptor tyrosine kinase 2)
- EFEMP1 (EGF-like fibulin extracellular matrix protein 1)
- GSTM1 (glutathione S-transferase mu 1)
- GSTT1 (glutathione S-transferase theta 1)
- HLA-A (major histocompatibility complex, class I, A)
- IL18 (interleukin 18)
- LAMB1 (laminin subunit beta 1)
- MMP3 (matrix metallopeptidase 3)
- PTGS2 (prostaglandin-endoperoxide synthase 2)
- SOD3 (superoxide dismutase 3)
- MAP3K7 (mitogen-activated protein kinase kinase kinase 7)
- TGFB1 (transforming growth factor beta 1)
- NR2C2 (nuclear receptor subfamily 2 group C member 2)
- MIR4516 (microRNA 4516)
